Phenotype: normal protein localization to centromeric heterochromatin
Species: Schizosaccharomyces pombe
Database: PomBase single-locus phenotype annotations
Description: A cell phenotype observed in the vegetative growth phase of the life cycle in which the localization of a protein to centromeric heterochromatin is normal (i.e. indistinguishable from wild type.
Identifier: FYPO:0008154
Parent terms: is a normal protein localization to centromeric chromatin
Child terms with annotated genes: normal protein localization to heterochromatin at centromere outer repeat (23); normal protein localization to heterochromatin at centromere inner repeat (3)

Genes whose perturbation gives this phenotype (4):
- clr4 (histone lysine H3-K9 methyltransferase (Suv39) Clr4): clr4delta (deletion, Chromatin immunoprecipitation experiment) PMID:39747188
- msc1 (Swr1 complex histone demethylase subunit Msc1): msc1delta (deletion, Chromatin immunoprecipitation experiment) PMID:19164572
- set1 (histone H3-K4 methyltransferase Set1): set1-nSETdelta (fusion_or_chimera, Knockdown, Chromatin immunoprecipitation experiment) PMID:25356590; set1-SET (fusion_or_chimera, Not assayed or wild type, Chromatin immunoprecipitation experiment) PMID:25356590
- SPOM_SPAC9G1.08C (phospholipase): phi1delta (deletion, Chromatin immunoprecipitation experiment) PMID:40193710

Further genes annotated to more specific terms (22):
- ago1 (argonaute)
- cbp1 (ARS-binding protein Cbp1)
- cid14 (TRAMP complex poly(A) polymerase subunit Cid14)
- clr3 (class 2 histone deacetylase Clr3)
- cul4 (CLRC complex subunit, cullin 4)
- epe1 (Jmjc domain-containing protein Epe1)
- eso1 (mitotic cohesin N-acetyltransferase/DNA polymerase eta Eso1 fusion protein)
- hht2 (histone H3 h3.2)
- hht3 (histone H3 h3.3)
- hrp3 (CHD family chromatin remodeller Hrp3)
- iec1 (Ino80 complex subunit Iec1)
- iec5 (Ino80 complex subunit Iec5)
- mlo3 (RNA-binding protein Mlo3)
- nht1 (Ino80 complex HMG box subunit Nht1)
- poz1 (protein Poz1)
- psc3 (mitotic cohesin complex non-SMC subunit Psc3)
- psm3 (cohesin subunit Psm3)
- rpt4 (proteasome regulatory subunit Rpt4)
- sfh1 (RSC complex subunit Sfh1)
- swi6 (heterochromatin (HP1) family chromodomain protein Swi6)
- tfs1 (transcription elongation factor Tfs1)
- tor1 (TORC2 serine/threonine protein kinase Tor1)
